Cercocebus torquatus: curated Gene Ontology annotations
Source: UniProt-GOA
Evidence codes: ISS sequence or structural similarity

positive regulation of peptidyl-tyrosine phosphorylation (biological process, GO:0050731)
- B7 (T-lymphocyte activation antigen CD80): involved in, ISS
